MP:0012106 impaired exercise endurance
Mus musculus, Enrichr library MGI Mammalian Phenotype 2017

Set type: genes associated with a phenotype

Genes (26):
- Mcu (mitochondrial calcium uniporter)
- Slc18a3 (solute carrier family 18 (vesicular monoamine), member 3)
- Pfkm (phosphofructokinase, muscle)
- Ache (acetylcholinesterase)
- Sco2 (SCO2 cytochrome c oxidase assembly protein)
- Ank1 (ankyrin 1, erythroid)
- Slc6a6 (solute carrier family 6 (neurotransmitter transporter, taurine), member 6)
- Dmd (dystrophin, muscular dystrophy)
- Bex2 (brain expressed X-linked 2)
- Apln (apelin)
- Ppargc1b (peroxisome proliferative activated receptor, gamma, coactivator 1 beta)
- Agl (amylo-1,6-glucosidase, 4-alpha-glucanotransferase)
- Fhl1 (four and a half LIM domains 1)
- Cdk5rap1 (CDK5 regulatory subunit associated protein 1)
- Aplnr (apelin receptor)
- Jsrp1 (junctional sarcoplasmic reticulum protein 1)
- Prkab2 (protein kinase, AMP-activated, beta 2 non-catalytic subunit)
- Cav1 (caveolin 1, caveolae protein)
- Col13a1 (collagen, type XIII, alpha 1)
- Ncoa3 (nuclear receptor coactivator 3)
- Cav2 (caveolin 2)
- Bub1b (BUB1B, mitotic checkpoint serine/threonine kinase)
- Mtmr14 (myotubularin related protein 14)
- Ttn (titin)
- Syne1 (spectrin repeat containing, nuclear envelope 1)
- Il10 (interleukin 10)
